TCF7 (transcription factor 7)
Homo sapiens, ChEA3 tissue library, prostate

Content: genes co-expressed with the factor in samples of this tissue

Co-expressed genes (300):
CFLAR, POLR2J3, CARINH, NPIPB4, ARID1B, ACOT11, METTL21A, WTIP, CHST12, AOPEP, MYO1F, PHYKPL, C2CD3, RP11-188C12.2, TRIM56, ATXN3, AKNA, SMG1P7, SYNE1, GTF2IRD2, ITK, ZNF814, STAG3, TRIM38, C15orf40,
PCSK7, RP11-10O17.1, LRCH3, AC009060.1, CCDC125, PHLDB1, ATXN1, ALPK1, TRAPPC12, ENOSF1, WDR27, ACAP1, PSMG4, ZNF333, HELB, ZNF445, TSSC2, SPATA31G1, PLEKHM1P1, SLC22A5, RREB1, PIGL, AL136097.1, DPY19L2P2, DIP2C-AS1,
ZNF277, FRMD4A, MYORG, CNKSR3, REV3L, TPCN2, AP000347.2, SPDYE16, CATSPERG, UBAP1L, SLC27A1, STARD9, ACSF3, CARD8, PLEKHG2, ARL10, ZNF562, TSHZ2, CYB5R4, ZNF875, NIBAN3, BAZ2B, L3MBTL1, ANKRD44, ANKLE1,
TNS1, TTLL3, BCAS3, RGPD5, LRRTM2, CSPG4P12, SLC22A20P, KLRD1, OGG1, AKR1B15, MBD5, SMAD2, MLYCD, RILPL2, SMG6, ERVW-1, TCAF2, PLA2R1, MIDEAS, PEAK1, KIR3DX1, GOLGA2P5, AC004813.1, REL, RP11-124L9.2,
ADGRE2, KLHL6, SCHIP1, TRANK1, RP11-308D16.2, ZNF506, MAGI2, NUTM2G, AL023806.1, FGF13, CIITA, CEP68, MRNIP, MACF1, ZFP36, SLC14A2, DNHD1, APOL4, KYNU, LARGE1, SHROOM4, HINFP, SPDYE10, RP11-455G16.1, ANKRD36,
NHSL2, ECHDC2, LTO1, CC2D2A, ALG11, C4BPB, AC073333.1, SLC35E3, RP11-9J18.1, CATSPER2, KCNK6, FARP1, HOOK3, OLA1P3, RASGEF1B, HYPK, HDAC4, FAM221A, OPA3, PAPPA, SHPRH, GADL1, DMWD, PPP1R12B, RABGAP1L,
CRYBB2P1, SLC27A5, RP11-437B10.1, FAM241A, HIF3A, ZNF483, HLA-DQA1, RRBP1, LINC02898, CDKL5, ZBTB20, TACC2, ADCY2, TVP23C, AC017081.1, AC017081.3, USP49, UNC80, VPS53, AC109486.1, ZNF26, TNRC6B, PBX1, GSDMB, CA5B,
FAM120B, COA1, LENG8, ARL17B, SMG1P1, GLB1L3, ABI2, SMG1, BBS5, TTC7B, TMEM106A, RP11-274B21.1, IRGQ, COL4A4, IQCN, AP4S1, RORA, KALRN, C12orf76, PIEZO2, PHF21B, HIC1, SCUBE3, ACACB, MDM4,
PXYLP1, PDE6A, ABCA9, NOPCHAP1, SPACA6, SMG1P3, CRISPLD2, DMD, ASPG, HEMK1, KLF8, MAPK10, POU5F2, THADA, TAF8, VMP1, FOSB, SETBP1, RGS12, ZNF793, RBM47, GABPB2, CRACR2A, STK33, NR4A1,
RUFY3, DLC1, LRRK1, SNED1, PARD3B, B4GALNT2, PREX2, COL4A3, VPS13D, PEX26, RGPD8, SSBP2, RP11-307A17.2, MACROD2, SYNPO2, ACSM2A, EFCAB12, TBCK, AAK1, EGR1, MTO1, AHI1, PLEKHA5, SORBS2, ACCS,
BOC, AGO3, PRR34, CHD2, ZNF519, ZNF8, LRRC37A3, INO80C, AKAP13, CACNA1C, ZNF587B, TEX9, PER2, DENND3, SYTL4, HLA-L, TEP1, GSTO2, SYT2, ATXN7, IRF1, SECISBP2, AHNAK, FGD2, AF111168.1,
EGR3, AMN1, ZNF331, POLR2J2, DRC8, ZNF662, MTRFR, AC010240.2, CCDC30, GYG2P1, FOSL2, AC008072.1, TCF4, RPL32P3, ZEB2, ZNF440, SLC2A3, CEP112, PCDHA4, NPIPB5, KANSL1, GTF2IRD2B, SLFN12L, LPP, SLC60A2
